Organism: Homo sapiens
Source: miEAA, miRPathDB GO Molecular function mature

microRNAs (4):
hsa-miR-26a-2-3p, hsa-miR-205-5p, hsa-miR-214-3p, hsa-miR-26a-1-3p

microRNA set: ionotropic glutamate receptor binding
